forked DNA-dependent helicase activity
Gallus gallus, Gene Ontology annotations

Unwinding a DNA helix containing forked DNA, driven by ATP hydrolysis.

Identifier: GO:0061749
Parent terms: is a DNA helicase activity
Aspect: molecular function
Evidence codes: IEA electronic annotation; ISS sequence or structural similarity

Genes annotated directly (2):
- WRN (Werner syndrome RecQ like helicase): enables, IEA
- BLM (Bloom syndrome RecQ like helicase): enables, IEA; ISS
